Disease: Condition, Preneoplastic
Species: Homo sapiens
Database: DisGeNET, all sources
UMLS: C0282313
Class: Neoplastic Process

Score 0.3 or more (110):
ABL1 ACTC1 ACY1 AKT1 ALDH2 ANXA4 ARG1 ATP5F1B BCAT2 CCND1 CAT CDH1 CDKN2A CDX2 CEBPA CFL1 CHN2 CISH CPS1 EFNB2 EGF EIF4EBP1 FOXM1 FTH1 GJB1
GSTA4 GSTP1 HADH HRAS IGF2 IGFBP1 IL6 IRS1 KRT8 MDM2 MGMT MPO MUC1 PEBP1 PRDX1 PHB1 PIM1 PRKAA1 PRKG1 MAPK8 MAPK9 MAP2K7 PTGS2 SERPINB3 SIX3
SOD2 STAT3 STAT5A TPM4 TRIO TSC2 VEGFA PSCA IFT88 ALDH4A1 GSTO1 NR1I3 TNK2 YIF1A UQCR11 SULF1 WSCD1 EXOSC2 COG4 ZBTB20 NOP16 ERGIC3 TRIT1 DPP10 PBLD
DDX54 CCDC134 PSD2 AOPEP COL23A1 SLC52A3 TMEM132D SOCS4 SIRPA TTLL9 PRICKLE2 HIGD2A TSLIG1 MIRLET7B MIRLET7D MIR125A MIR145 MIR200B MIR211 MIR212 MIR26B MIR30A MIR30D MIR98 MIR99B
MIR324 MIR331 MIR338 MIR340 MIR196B MIR409 MIR483 MIR92B MIR652 MAGED4

Score 0.1 to 0.3 (2):
TP53, MIR371A

Score below 0.1, mostly text-mined (10):
- ACADSB (acyl-CoA dehydrogenase short/branched chain)
- CALCA (calcitonin related polypeptide alpha)
- CD36 (CD36 molecule (CD36 blood group))
- SMAD4 (SMAD family member 4)
- MBL2 (mannose binding lectin 2)
- MYC (MYC proto-oncogene, bHLH transcription factor)
- PGM1 (phosphoglucomutase 1)
- RET (ret proto-oncogene)
- MBL3P (mannose-binding lectin family member 3, pseudogene)
- HT (Hashimoto thyroiditis)
